Organism: Homo sapiens
Source: Harmonizome dataset NURSA Protein Complexes
Set type: protein complex
Association: protein-protein complex associations by identification of protein in complex recovered using IP-MS
Measurement: protein complex by immuno-precipitation followed by mass spectrometry

Genes (282):
ACLY, ACTB, ACTC1, ACTG1, ACTG2, ACTL6A, ACTN4, ACTR5, AFF4, AHNAK, AHSA1, AKAP9, ALDOA, AMBRA1, ANKDD1B, ANP32A, ANP32B, ANXA1, ANXA2, ARHGAP23, ARHGEF6, BAG3, BLM, BUB3, CABIN1,
CACYBP, CAND1, CCNT1, CCT2, CCT3, CCT4, CCT5, CCT6A, CCT7, CD36, CDC5L, CDK3, CENPF, CKAP5, CLASP1, CLASP2, CLIC1, CLNS1A, CLTC, CNOT1, CNOT7, COIL, DDX17, DDX21, DDX39A,
DDX5, DDX50, DDX52, DHX15, DNAJA1, DNM2, DSP, EEF1A1, EEF1A2, EEF1D, EEF2, EFTUD2, EHBP1L1, EIF4A2, ELL2, ELOA, EML3, ENO1, EPRS1, FANCA, FANCG, FANCL, FASN, FAT1, FEN1,
FHL3, FKBP15, FKBP4, FLNA, FNDC11, FTH1, FUBP1, GAPDH, GARS1, GATAD2B, GCN1, GNPDA1, GPI, GSTO1, GTF2I, GTF2IRD1, GTSE1, H2AC8, H2BC10, HCFC1, HDGF, HIRA, HLTF, HNRNPC, HNRNPD,
HNRNPF, HNRNPK, HNRNPM, HNRNPR, HNRNPU, HP1BP3, HRNR, HSP90AA1, HSP90AB1, HSP90B1, HSPA1B, HSPA1L, HSPA2, HSPA5, HSPA6, HSPA8, HSPB1, HSPD1, IPO5, IQGAP1, KCTD3, KHSRP, KIF11, KIF23, KIF5C,
KIFC1, KPNB1, LARP7, LDHA, LDHB, LIG3, LMNA, LMNB2, LRRFIP1, MAD1L1, MAP2K1, MAP4, MAT2A, MATCAP2, MATR3, MDH1, MDM4, MKI67, MLLT1, MLLT3, MMRN2, MORF4L1, MTA2, MTA3, MTHFD1,
MUS81, MYH10, MYH11, MYH9, NACA, NAP1L1, NAT10, NCOA4, NELFB, NOLC1, NOP56, NPM1, NUCLEOLIN, NUMA1, NUP133, OXSR1, PAPSS2, PARP1, PCBP1, PCBP2, PCBP3, PCNA, PCNT, PDCD10, PDCD6IP,
PDE7A, PDIA4, PFKP, PGAM4, PHF8, PHGDH, PKM, PLIN3, PML, POLR1A, POLR1B, POLR1C, POLR1E, POLR1G, POLR2E, POLR2H, PPA1, PPIA, PPP2R1A, PRDX1, PRKCSH, PRKDC, PRPF40A, PSMA3, PTBP1,
PUF60, RACGAP1, RAN, RASGRF1, RAVER1, RBM15, RBM28, RBM39, RFC1, RIF1, RMI1, RPA1, RPA2, RPL7, RPLP0, RPRD2, RPS27A, RPS4Y2, RUVBL1, RUVBL2, SARNP, SET, SF3B1, SFN, SFPQ,
SHKBP1, SHMT1, SMARCC2, SMC1A, SNRNP200, SNRPA1, SPTBN1, ST13, STIP1, SYNPO, SYTL2, TALDO1, TBC1D7, TBL3, TCOF1, THAP12, TKT, TOP1, TOP2A, TOP2B, TOP3A, TOP3B, TPD52L2, TPI1, TPM3,
TRIM21, TRIM28, TSC1, TSC2, TTC14, TUBA1B, TUBA1C, TUBA3E, TUBB, TUBB2A, TUBB4B, TUBB6, U2AF1, U2AF2, UBA1, UBA52, UBN1, UBN2, UBTF, VARS1, VIM, WIZ, XPO1, XRCC5, XRCC6,
YWHAB, YWHAE, YWHAG, YWHAQ, YWHAZ, ZBTB17, ZNF574

Set: BL2429 (NCOA4)
